SIX5
Homo sapiens, miEAA, miRTarBase mature

microRNAs (34):
hsa-miR-1237-5p hsa-miR-2276-5p hsa-miR-2355-5p hsa-miR-26b-5p hsa-miR-3147 hsa-miR-3195 hsa-miR-3657 hsa-miR-4259 hsa-miR-4299 hsa-miR-4447 hsa-miR-4456 hsa-miR-4472 hsa-miR-4488 hsa-miR-4669 hsa-miR-4697-5p hsa-miR-4749-3p hsa-miR-541-3p hsa-miR-548q hsa-miR-572 hsa-miR-654-5p hsa-miR-6721-5p hsa-miR-6764-3p hsa-miR-6769a-3p hsa-miR-6769a-5p hsa-miR-6769b-5p
hsa-miR-6774-5p hsa-miR-6811-3p hsa-miR-6824-3p hsa-miR-6832-3p hsa-miR-6846-5p hsa-miR-6848-5p hsa-miR-718 hsa-miR-7978 hsa-miR-92a-2-5p
